XTP diphosphatase activity
Homo sapiens, Gene Ontology annotations

Catalysis of the reaction: XTP + H2O = XMP + H+ + diphosphate.

Identifier: GO:0036222
Synonyms: XTP pyrophosphohydrolase activity; XTPase activity
Parent terms: is a nucleoside triphosphate diphosphatase activity
Aspect: molecular function
Evidence codes: EXP inferred from experiment; IBA biological aspect of ancestor; IEA electronic annotation

Genes annotated directly (1):
- ITPA (inosine triphosphatase): enables, EXP PMID:11278832; IBA; IEA
